Transcription factor: BBX (BBX high mobility group box domain containing)
Species: Homo sapiens
Database: ChEA3 tissue library, circulatory
Content: genes co-expressed with the factor in samples of this tissue

Co-expressed genes (300):
ZNF148, PPP1R12A, TRIP11, TTC3, SRGAP2C, OXR1, ANKRD26, XIAP, ATRX, SMAD5, ATF2, CREB1, XRN1, UBXN7, CCSER2, ERCC4, PJA2, ERBIN, POLK, PIBF1, MAN1A2, PRKD3, GABPA, CFAP97, STX17,
SBNO1, DPP8, EEA1, CUL5, ZNF644, ZC3H11A, CEP290, RBM27, APPL1, REST, BRD10, UEVLD, TRIM33, MIB1, LTN1, CACUL1, TASOR, RSF1, BKGD, METTL15, PPP4R3B, NEMF, CHM, ERCC6L2, RHOT1,
FNDC3A, APPBP2, KDM5A, RBM26, UBE3A, CNTLN, ZKSCAN8, MBNL2, SNAPC3, THOC2, ZNF770, TMF1, ZBED6, PPP4R2, SMAD4, BTAF1, RPS6KB1, RBM41, NCOA3, TTC21B, MED13, GIGYF2, PCM1, DNAJB14, PHF20L1,
BNIP2, ICE2, SYNJ2BP, ADAM10, ZNF626, PDS5B, SBF2, ZYG11B, GOLGB1, ZBTB41, RBAK, THUMPD1, CPLANE1, CHD9, CTDSPL2, GLS, SENP6, MORC3, TOGARAM1, LCORL, EVI5, FER, TULP4, PGGT1B, UFL1,
ZNF160, RFC1, HLTF, ZBTB1, LIN7C, ZMYM2, HCFC2, USF3, TMOD3, SOS2, PEX1, ZDBF2, ZNF260, ZNF841, ZKSCAN1, ZNF24, ACAP2, ZZZ3, VPS13A, HSPA4L, USP47, SPOPL, MIA3, ZNF417, MIGA1,
LYSMD3, MLH3, DMXL1, LRP6, ZHX1, AGGF1, TMEM106B, CDC40, CEP350, PHF3, ZNF292, SECISBP2L, EPM2AIP1, CAMSAP2, KIF5B, MARCHF7, PHIP, CEP126, IRAK1BP1, NPHP3, SLF2, PPIP5K2, HELZ, SP3, ARID2,
CEP120, DCAF10, TAOK1, SKIC3, BDP1, CEP57, GPALPP1, FBXL4, JMY, RUFY2, ZDHHC17, RAB3GAP2, CTD-2245F17.3, NPAT, SNX13, SOS1, TPP2, ZBTB11, ZNF654, UBR2, CEP162, CCDC186, ZNF221, NSD3, LRIG2,
KIF27, ZNF605, BLTP1, SAMD8, ZNF12, RUFY3, TTC17, KIAA0232, PIAS1, TTBK2, LCA5, ZFYVE16, USO1, ARFGEF1, FGFR1OP2, BOD1L1, SCAMP1, CPSF2, CSNK1A1, PAPOLG, ZNF248, ZEB1, DCUN1D4, DCAF17, ZNF638,
KRR1, KLF12, BPTF, APC, AEBP2, MOSPD2, DBT, DENND4A, PTPN4, ESCO1, DCUN1D1, AKAP9, ZFP30, LATS1, ITSN2, MYO9A, ZNF322, ZFP14, EFR3A, NIN, ABRAXAS1, ZNF510, NFIB, KIAA1143, ANKRD17,
ZNF451, ZNF83, ANGEL2, NEK1, ZNF813, ZNF791, KTN1, ZNF354C, FBXL3, SIKE1, SLC35A3, RC3H2, PURA, USP33, PRKAR1A, ROCK2, TTC14, CAPN7, PTAR1, ARHGAP12, RIF1, DICER1, THAP5, MED13L, CENPC,
ZMYND11, TBL1XR1, MINDY2, POLI, RAB11FIP2, DIAPH2, IBTK, ZNF25, SLC33A1, DDX6, ZNF765, PLCB1, PUS7L, RAB30, CEP97, AHI1, IFT80, TRIM23, PIK3C3, AKAP11, ZNF808, WAC, FNDC3B, PALS2, CCP110,
RNF217, ZRANB3, CCDC88A, SMC6, OSBPL8, ZRANB2, ALG11, PDXDC2P, RB1CC1, TCAIM, TBC1D12, USP45, MOB1A, COG5, KRABD5, ZNF615, NBEAL1, ZNF254, TBC1D5, ZNF470, DIS3, ZNF281, CCDC14, LRRC58, SREK1
